Organism: Xenopus laevis
Source: Xenbase phenotype annotations

Genes whose perturbation gives this phenotype (5):
- chd1.L (chromodomain helicase DNA binding protein 1 L homeolog): morpholino injection PMID:32918369
- dhfr.L (dihydrofolate reductase L homeolog): morpholino injection PMID:26144049
- rbm38.L (RNA binding motif protein 38 L homeolog): mRNA injection PMID:22261149
- rbm38.S (RNA binding motif protein 38 S homeolog): mRNA injection PMID:22261149
- chd1.S (chromodomain helicase DNA binding protein 1 S homeolog): morpholino injection PMID:32918369

Phenotype: increased apoptosis in head
An increased occurrence of apoptotic process in head.
Identifier: XPO:0133942
